loop of Henle
Mus musculus, Alliance of Genome Resources curated wild-type expression

Identifier: EMAPA:19280
Parent terms: part of renal medulla; part of mature nephron
Child terms with annotated genes: loop of Henle, outer medullary portion (293); loop of Henle, inner medullary portion (167); loop of Henle ascending limb (9); loop of Henle descending limb (3); loop of Henle thick limb (4); loop of Henle thin limb (2)
Aspect: anatomical structure

Genes expressed here (101):
- Acsl1 (acyl-CoA synthetase long-chain family member 1): (TS28, RNA in situ)
- Adamts16 (ADAM metallopeptidase with thrombospondin type 1 motif 16): (TS26, RNA in situ)
- Adamts4 (ADAM metallopeptidase with thrombospondin type 1 motif 4): (TS28, immunohistochemistry) PMID:21584905; (TS27, immunohistochemistry) PMID:21584905
- Akr1c6 (aldo-keto reductase family 1, member C6): (TS28, RNA in situ)
- Aktip (AKT interacting protein): (TS26, RNA in situ)
- Aldh4a1 (aldehyde dehydrogenase 4 family, member A1): (TS28, RNA in situ)
- Aldh9a1 (aldehyde dehydrogenase 9, subfamily A1): (TS28, RNA in situ)
- Aldoa (aldolase A, fructose-bisphosphate): (TS26, RNA in situ)
- Aldob (aldolase B, fructose-bisphosphate): (TS28, RNA in situ)
- Anpep (alanyl aminopeptidase, membrane): (TS28, RNA in situ)
- Ap1m2 (adaptor protein complex AP-1, mu 2 subunit): (TS26, RNA in situ)
- Aqp11 (aquaporin 11): (TS26, RNA in situ); (TS28, RNA in situ)
- Arf6 (ARF GTPase 6): (TS27, RNA in situ) PMID:21069828
- Atp1b1 (ATPase, Na+/K+ transporting, beta 1 polypeptide): (TS26, RNA in situ)
- Atp6v1e1 (ATPase, H+ transporting, lysosomal V1 subunit E1): (TS26, RNA in situ)
- Bsnd (barttin CLCNK type accessory beta subunit): (TS26, RNA in situ)
- C1qbp (complement component 1, q subcomponent binding protein): (TS28, RNA in situ)
- Ca15 (carbonic anhydrase 15): (TS27, RNA in situ) PMID:33197428
- Ca4 (carbonic anhydrase 4): (TS26, RNA in situ)
- Casr (calcium-sensing receptor): (TS28, RNA in situ)
- Ccnd1 (cyclin D1): (TS28, RNA in situ)
- Cdh1 (cadherin 1): (TS26, RNA in situ)
- Cdk4 (cyclin dependent kinase 4): (TS26, RNA in situ)
- Clcnka (chloride channel, voltage-sensitive Ka): (TS28, RNA in situ)
- Cldn10 (claudin 10): (TS26, RNA in situ); (TS28, RNA in situ)
- Coxfa4 (cytochrome c oxidase associated subunit FA4): (TS28, RNA in situ)
- Ctnnb1 (catenin beta 1): (TS28, RNA in situ)
- Ctnnd1 (catenin delta 1): (TS26, RNA in situ)
- Cxcl12 (C-X-C motif chemokine ligand 12): (TS26, RNA in situ)
- Cycs (cytochrome c, somatic): (TS26, RNA in situ)
- Dag1 (dystroglycan 1): (TS26, immunohistochemistry) PMID:7790379; (TS26, RNA in situ) PMID:7790379
- Dld (dihydrolipoamide dehydrogenase): (TS26, RNA in situ); (TS28, RNA in situ)
- Dll1 (delta like canonical Notch ligand 1): (TS27, RNA in situ); (TS28, RNA in situ) PMID:21963425
- Dlst (dihydrolipoamide S-succinyltransferase): (TS28, RNA in situ)
- Enpp2 (ectonucleotide pyrophosphatase/phosphodiesterase 2): (TS26, RNA in situ); (TS28, RNA in situ)
- Eps8l2 (EPS8-like 2): (TS26, RNA in situ)
- Ezr (ezrin): (TS28, RNA in situ)
- Fabp3 (fatty acid binding protein 3, muscle and heart): (TS26, RNA in situ)
- Folr1 (folate receptor alpha): (TS26, RNA in situ)
- Fxyd2 (FXYD domain-containing ion transport regulator 2): (TS28, RNA in situ); (TS26, RNA in situ)
- Gcsh (glycine cleavage system protein H (aminomethyl carrier)): (TS26, RNA in situ)
- Glud1 (glutamate dehydrogenase 1): (TS26, RNA in situ)
- Glul (glutamate-ammonia ligase): (TS28, RNA in situ)
- Gpi1 (glucose-6-phosphate isomerase 1): (TS28, RNA in situ); (TS26, RNA in situ)
- Gstm2 (glutathione S-transferase, mu 2): (TS28, RNA in situ)
- Gtf2ird1 (general transcription factor II I repeat domain-containing 1): (TS26, knock-in reporter) PMID:17239664
- Hipk2 (homeodomain interacting protein kinase 2): (TS26, RNA in situ)
- Hmox1 (heme oxygenase 1): (TS26, immunohistochemistry) PMID:37480265
- Hmox2 (heme oxygenase 2): (TS26, immunohistochemistry) PMID:37480265
- Hnf4a (hepatic nuclear factor 4, alpha): (TS27, RNA in situ) PMID:7873404
- Idh3a (isocitrate dehydrogenase 3 (NAD+) alpha): (TS26, RNA in situ)
- Igsf5 (immunoglobulin superfamily, member 5): (TS26, RNA in situ)
- Lamb1 (laminin B1): (TS26, RNA in situ)
- Lamc1 (laminin, gamma 1): (TS26, RNA in situ)
- Lig1 (ligase I, DNA, ATP-dependent): (TS26, RNA in situ)
- Lrp2 (low density lipoprotein receptor-related protein 2): (TS26, RNA in situ)
- Lyplal1 (lysophospholipase-like 1): (TS28, RNA in situ)
- Mdh1 (malate dehydrogenase 1, NAD (soluble)): (TS28, RNA in situ)
- Mif (macrophage migration inhibitory factor (glycosylation-inhibiting factor)): (TS26, RNA in situ)
- Mt1 (metallothionein 1): (TS28, RNA in situ); (TS26, RNA in situ)
- Pamr1 (peptidase domain containing associated with muscle regeneration 1): (TS26, RNA in situ)
- Pde11a (phosphodiesterase 11A): (TS28, immunohistochemistry) PMID:33127481
- Pdha1 (pyruvate dehydrogenase E1 alpha 1): (TS26, RNA in situ)
- Phpt1 (phosphohistidine phosphatase 1): (TS28, immunohistochemistry) PMID:19396692
- Por (cytochrome p450 oxidoreductase): (TS26, RNA in situ); (TS28, RNA in situ)
- Pter (phosphotriesterase related): (TS26, RNA in situ)
- Ptger3 (prostaglandin E receptor 3 (subtype EP3)): (TS27, RNA in situ) PMID:33197428
- Rbm47 (RNA binding motif protein 47): (TS26, RNA in situ)
- Sim1 (single-minded family bHLH transcription factor 1): (TS26, RNA in situ)
- Slc12a1 (solute carrier family 12, member 1): (TS27, RNA in situ) PMID:33197428; (TS26, RNA in situ); 4 more
- Slc16a10 (solute carrier family 16 (monocarboxylic acid transporters), member 10): (TS28, RNA in situ)
- Slc16a12 (solute carrier family 16 (monocarboxylic acid transporters), member 12): (TS26, RNA in situ)
- Slc19a1 (solute carrier family 19 (folate transporter), member 1): (TS28, RNA in situ)
- Slc22a12 (solute carrier family 22 (organic anion/cation transporter), member 12): (TS26, RNA in situ)
- Slc22a13 (solute carrier family 22 (organic cation transporter), member 13): (TS26, RNA in situ)
- Slc25a5 (solute carrier family 25 (mitochondrial carrier, adenine nucleotide translocator), member 5): (TS26, RNA in situ)
- Slc2a4 (solute carrier family 2 (facilitated glucose transporter), member 4): (TS26, RNA in situ) PMID:26572137
- Slc43a2 (solute carrier family 43, member 2): (TS26, RNA in situ)
- Slc47a1 (solute carrier family 47, member 1): (TS26, RNA in situ)
- Slc4a11 (solute carrier family 4, sodium bicarbonate transporter-like, member 11): (TS28, RNA in situ)
- Slc5a3 (solute carrier family 5 (inositol transporters), member 3): (TS26, RNA in situ)
- Slc6a18 (solute carrier family 6 (neurotransmitter transporter), member 18): (TS28, RNA in situ)
- Slc7a13 (solute carrier family 7, (cationic amino acid transporter, y+ system) member 13): (TS28, RNA in situ)
- Sostdc1 (sclerostin domain containing 1): (TS26, RNA in situ)
- Spp1 (secreted phosphoprotein 1): (TS27, RNA in situ) PMID:3339096; (TS28, RNA in situ) PMID:18618131
- Syne4 (spectrin repeat containing, nuclear envelope family member 4): (TS26, RNA in situ)
- Tbc1d1 (TBC1 domain family, member 1): (TS26, RNA in situ) PMID:26572137
- Tff3 (trefoil factor 3, intestinal): (TS26, immunohistochemistry) PMID:28485250; (TS25, immunohistochemistry) PMID:28485250
- Tinag (tubulointerstitial nephritis antigen): (TS26, RNA in situ)
- Tmem176a (transmembrane protein 176A): (TS28, RNA in situ); (TS26, RNA in situ)
- Tnnc1 (troponin C, cardiac/slow skeletal): (TS26, RNA in situ)
- Tpi1 (triosephosphate isomerase 1): (TS26, RNA in situ)
- Trmt10c (tRNA methyltransferase 10C, mitochondrial RNase P subunit): (TS26, RNA in situ)
- Ube4b (ubiquitination factor E4B): (TS26, RNA in situ)
- Ugt1a6b (UDP glucuronosyltransferase 1 family, polypeptide A6B): (TS28, RNA in situ)
- Ugt2b34 (UDP glucuronosyltransferase 2 family, polypeptide B34): (TS26, RNA in situ)
- Umod (uromodulin): (TS27, immunohistochemistry) PMID:10446940; (TS27, immunohistochemistry) PMID:25030234; 2 more
- Uqcrc1 (ubiquinol-cytochrome c reductase core protein 1): (TS26, RNA in situ)
- Uqcrh (ubiquinol-cytochrome c reductase hinge protein): (TS28, RNA in situ)
- Wnt11 (WNT family member 11): (TS27, RNA in situ) PMID:21963425; (TS28, RNA in situ) PMID:21963425; 1 more
- Wscd1 (WSC domain containing 1): (TS26, RNA in situ)

Further genes annotated to more specific terms (224):
Slc4a4, Klf3, Zfp91, Prss8, Nr1h4, Kcnk1, Ncoa3, Acox2, Slc67a1, Plau, Slc9a3, Tead2, Cldn2, Gprc5a, Sst, Angpt2, Slco4c1, 0610005C13Rik, Slc13a1, Gsta1, Acadm, Cyp7b1, Acox1, Ly6a, Lef1,
Rorc, Aadac, Anxa13, Ace, Wnk4, Rnf146, Bop1, Slc16a7, Gk, Tfe3, Gad1, Adgra3, Slc6a19, Trim44, Hmga1b, Snrpa1, Tfap2b, Pou3f3, Hhex, Slc3a1, Prdx5, Trim2, Cgref1, Slc9a8, Slc25a3,
Dusp9, Sap18, Fbp1, Klhl21, Nudt19, Adk, Aqp1, Ppm1l, Trp53, Slc5a1, Slc22a19, Lama1, App, Hes5, Slc8a1, Gcnt1, Eci2, Pcdh9, Acaa2, Arhgap24, Hmga1, Steap2, Gss, Vill, Cpt1a,
Hoxa13, Foxj2, Slc39a8, Slc14a2, Afp, Ndel1, Traf7, Kcnj1, Nr3c2, Rnf43, Eps8, Azgp1, Preb, Ass1, Klf9, Eda2r, Ugt2b37, Foxi1, Cryl1, Afm, Adh1, Aldh1l1, Serpina1c, Mal, Aadat,
Pja1, Slc60a2a, Tacc3, Cited2, Slc13a3, Cldn19, Slc6a20b, Slc27a2, Gsta4, Slc35a3, Sdhd, Esrrg, Clrn3, Bicc1, Aggf1, Rcc1, Dab2, Fhod1, Sox4, Ugt1a2, Neurod4, Slc6a15, Pole3, Dcdc2a, Slc2a5,
Aldh1a2, Hmgb2, Sord, Aldh7a1, Cldn1, Hsd3b5, Cdh6, Ccdc198, Kcnj16, Slc12a3, Sorl1, Fhl1, Cldn8, Oxsr1, Arfgap2, Fmo2, Gprc5c, C1qtnf3, Kank1, Got2, Ing4, Ldha, Vil1, Slco1a1, C130073F10Rik,
Clcnkb, Idh1, Id4, Smarca5, Actc1, Stk39, Epha7, Mecom, Slco1a6, Acat2, Hoxb6, Gm2a, Hnf1b, Cyp4a12a, Slc33a1, Me3, Arnt2, Gclc, Scin, Glyctk, Apom, Pax8, Tcf21, Dnajc22, Rela,
Extl3, Hmgb1, Pla2g2f, Slc17a3, Krt8, Clcn5, Ctnna1, Slc22a2, Prdx1, Zbtb7a, Ugt1a10, Ace2, Entpd5, Zbtb43, Fggy, Slc6a13, Bdh2, Kcnj15, Mlxipl, Retreg1, Krt7, Fstl1, Pepd, Anapc11, Slc25a30,
Pkd2, Ttr, Slc7a9, Slc18a1, Gpx6, Ca2, Sort1, Mtcl1, Klhdc8a, Pkhd1, Plagl2, Tfdp1, Timm8b, Slc12a8, Calm2, Prnp, Negr1, Gsr, Cyp2j6, Cyp4a12b, Zfp7, Slc22a8, Stxbp2, Rsf1
